Organism: Homo sapiens
Source: Harmonizome dataset Achilles Cell Line Gene Essentiality Profiles
Set type: cell line
Association: gene-cell line associations by sensitivity of cell line to gene knockdown
Measurement: relative cell proliferation

Increased fitness (561):
GSK3A MET RPS6KA3 FYN NTRK1 GK5 ATM MELK LRPPRC CLK1 MYO3A CHEK1 ERBB3 STK3 PRP4K WNK3 PHKB CSNK1E SGK1 HCK AKT3 TPR CERT1 BRSK2 TWF2
DGKH NRBP1 PRKAA1 PAPSS2 SPHK1 PRKCQ KDR NPR2 MAP3K11 RET FXN BTK PRKAB2 MAPKAPK5 PIK3R2 GALK2 ATR CAMK4 CDKL3 PLA2R1 CDK4 PHKG1 MAP3K1 EIF2AK3 NME1-NME2
ACVR2B GRK5 PLAU PSKH1 CASK NME1 TGFBR1 AK8 HIPK4 SRPK1 CSNK1A1 TEC PIP5KL1 INSR CPSF1 AK3 COQ8A SMG1 LYN STK32A MAGI1 CALM2 PSMD4 HUNK DGKB
CDK11B CAMK1G JAK3 ZNF22 PDCD4 EPHA4 ULK2 PRKCI FGF8 MAP3K4 WEE1 MEX3B ZFP36L1 ESPL1 GLYCTK PBK MAPK1 ADK MAPK14 MAP3K12 TRIM33 CSNK1G3 MYO3B CLK3 TRIM24
TK1 PIP4K2C PSMD12 COL8A1 ALDH2 CHEK2P2 SFTPB MASTL SLITRK4 IGF1R DCLRE1C GRK4 PLXNA1 PRKG2 TPK1 ZFX ACVRL1 CRKL DDR2 ADPGK NME7 YES1 PRKAR2A CDK6 SRBD1
STK32C RHD ABL1 NTRK3 TTK CKS2 BUB1B DGKG C17orf75 CDK10 BUB1 PRKD1 EIF2AK2 PDPK1 PIP5K1C SLC22A9 RRM1 WDR33 PCK1 MERTK TESK2 TMEM130 PRKG1 NTF3 PRKACA
AKT1 NEK5 MST1R RPS6KB1 AK2 WHR1 PMVK CLNS1A NEK11 SCN2A F11R STAT3 TRIM13 MTOR PI4KA CHEK2 FERMT1 UCK2 ABCD3 DPM2 PI4KAP2 CAMK2G STRADA BMPR1A PIK3R5
RBKS AXL RGSL1 STX6 MAPKAPK2 CLK2 PLXND1 ERBB2 GCM1 TANK NME4 TRMT1 MAP2K4 STK35 FLT1 GRK2 CTRL PFKFB3 SYT1 RHCE UROD PDE6D DDX27 TTC23 UPF1
NINJ2 GUCY2C RPS6KA1 EIF3G LRRK2 PLK3 MLKL MAP4K3 ATP12A HUWE1 HSP90B1 PI4KB CDK2 FRK ACTR3 PCDHA13 MED28 OXSR1 PRKX PKN1 SBK1 RIOK1 ROCK1 BMP2K PDXK
EGFR MINK1 IFNA14 NLK ISY1 FGFR3 FOXD3 UBE2D3 WT1 PAK5 MAPK13 ETV7 PIK3CG MED30 MMP23B TGFBR2 CKM CAPN12 PSMA6 RIPK1 MMP23A TWF1 LTK HRG CSAD
KRT75 FLT3 PI4KAP1 RPS6KC1 ZNF449 INSRR ILK PRKACG RAD52 SPIB ERCC1 AK1 PRAG1 MAP3K15 PKN3 BRSK1 TMOD1 HYLS1 TXNDC15 B4GALT7 GRK1 MARK3 ENTPD2 NEK2 GATA6
ADCK1 PLXNC1 DYRK1B NLN MSANTD2 PIK3CA NECTIN4 DSTYK SPATS2L BRD4 ACVR1 CHFR XRN2 NUCLEOLIN GLE1 SON FBXO3 IGSF8 ALDH7A1 DRP2 SCGB1A1 CALB1 PPM1G ARHGAP39 DCTN1
PRKD3 BMPR2 AUP1 EIF2AK1 PIK3CB MAP4K2 PIK3C2G GUCY1A2 AKR1C3 PLK4 MUSK EPHA6 APOBEC3F ZNF8 PPP1R2 AHCYL2 SCYL3 MAP3K7 MAP3K14 RASSF2 MATR3 ALDOA LIG1 MYLK3 PXK
C1orf87 EPHA7 EPHA8 ST8SIA1 MAP3K21 CSNK2B SYT4 LCK PLXNA4 FCGBP BCL2L2 FZD3 HELLS DGKA PRKY TAOK1 PCDHAC1 RPS6KL1 ZNF230 SLC1A7 SLK LARGE1 ARL3 EHHADH GLS2
IFNA5 ZNF620 DDX4 KRAS KIT FER KRT79 SOX10 AKT2 IFIT3 RNF217 CAP1 CDKL1 PIM1 MOS ACP7 PRKAR1A GSK3B BCR LIG3 TGFBR3 HK2 UMODL1 HIPK1 CWF19L1
TRRAP EPX ZNF84 CDC7 OR13A1 SLC36A1 S1PR5 CD274 MBD6 PAK2 IPMK ELAVL1 ACRBP TUBA3C AURKB LOC441528 XYLB CDKL4 ZNF211 PLK2 CDK9 ELL TRIM27 LIN52 MCM3
RGS17 POLE OLFM1 MAPK4 BTNL3 STAT5A DARS1 IKBKB POFUT1 PAX8 U2AF1 PSMC1 OR10J1 NPRL2 ST3GAL1 TRUB2 OR10A2 SMPD1 TSHZ2 GMIP CRELD1 GNE GTSE1 RPS25 AOX1
HSDL2 FBXO11 ARHGAP1 ATRX IL1RN GK GAPDHS PLXNB2 PCCA PRKDC ADCK5 LILRA4 CACNA2D1 DPP9 PRKCZ DNAJC6 ZNF738 GPR27 RGS11 STK17A PLCB2 SLC10A3 VRK3 MCM4 DECR1
MLEC PHACTR3 UGP2 SNRPF TMF1 ST13P4 FOXC1 UGT1A3 ANAPC16 TBX4 EPB41L1 RAP2A RAF1 MDM4 DHX15 MVD WNK1 LOC390877 DUSP22 KCTD3 GATAD1 ZNF440 USPL1 CPT1B MBD3
NRF1 AAK1 SPTLC2 SNTB1 TRIP6 CRMP1 ZNF688 CDC42 PSMD11 SERHL KRT6C ELP4 CFLAR SRPRA ITPKA NPTXR GJC1 RPS3 HSD11B2 TOM1 ADAMDEC1 STK38L RBM5 RPL6 ATG4B
SRP19 CIRSR NAA20 TRPV3 ELMO2 RNF17 COL13A1 PSMB7 ABO RAB28 HLX FCGR1A F2RL1 CDK19 ZKSCAN1 ZNF521 CD47 KLHL9 ENAH FOXL1 RYK PCDHGB1 ARAP3 TULP3 RPL23AP64
UHMK1 CACNA2D3 EHMT2 RAB34 AADAT ISY1-RAB43 RAPH1 MYO1A MAP3K13 METAP2 KRR1 DNAH5 TRIB3 GRM6 NR0B2 COG3 PVR ZNF322P1 H4C16 SLC14A2 CPSF3 CLCNKB DDB2 EPHA5 THRA
DEFB1 IFNAR1 SMARCC1 NONO SUPT16H KHDRBS1 LMO1 YWHAE PCDHGA2 DLG2 SOX7

Decreased fitness (387):
SCNN1G CKLF-CMTM1 YEATS4 SMPD3 USF2 ENO1 HCAR1 CASP5 UBTF PPM1M SLC15A4 GRAP SLC2A9 IKZF4 KIR3DL3 HMGB2 TCF3 SIAE RGS18 ZNF227 ACTL8 HAND2 ST6GALNAC2 GPX4 NINJ1
BBX ARHGEF12 RIN2 LIMD1 EXOSC9 SERPINA6 NOTCH2 DRD3 TIMP3 PRSS33 DDAH1 CYB5R3 C8G TBX21 AMELX TARBP1 SRM SLC17A4 DBNL ARHGEF15 CEBPA GALNT4 PTGR3 LOXL4 SIAH3
IGLL1 CPB1 CBFB SMARCA4 ZNF624 DDX31 ZNF433 AIRE INHBB GABRB3 FOXA3 G3BP2 MBNL1 IL18R1 UQCRC2 CLDN18 DEFA3 ACSL6 CRYBB2 PLSCR3 TNFSF15 BCL2 ATP2C2 FBXO15 KDM5D
SIN3B SP1 PRRG4 ZNF728 SLC28A3 INTS6 PAF1 POU4F3 TADA3 USP13 ZFP28 SETBP1 SPEN TIGD6 ADAM28 CTSD SYT10 NT5M IRX3 FREM1 ITGA9 CCNG1 POC1B-GALNT4 OXCT1 DLX6
PTGR1 SGIP1 WSB2 CASP14 TUBB8 NR4A3 NDUFA2 DPP6 RNF130 KCNE4 TGFA SMARCB1 UBE2J2 OR4D11 ECH1 AKR7A2 NSRP1 ASPH PDCL KAT14 PFN1 PROKR2 LTB4R NGB ELF5
APOA2 TAAR2 VPS13B COQ3 DEPP1 L3MBTL1 S100B ADAMTS6 KCNT2 PTPRU PTPN12 CP HLA-DMB DSCAM RBMS1 KLHL4 CASR HMGN2 ZNF462 TUSC1 HSD17B10 ADSS1 FBXO34 LBP WWTR1
CIAO1 MS4A6A FOSB UBA3 MCTP1 SLC6A4 LRCH4 SF3B4 PPT2 SOX18 NXF3 ZNF775 OR8A1 GPR183 ADAM22 PARP1 GRIN2B TFDP3 VIM KCTD6 PDS5B RHBDD3 CPE ERCC8 PTGER2
KLK1 DCST1 NOS2 OR52B2 NIN ANP32E KIR2DL4 INPP5F OR7G2 ZEB2 CCNT1 HSF1 P2RY13 ADAT3 HOXC13 AZIN1 MED20 GYS1 TNFRSF14 OR10S1 NR1H2 MAT2B HOXB6 PRDM4 ESM1
FGD5 ALG6 ZNF729 ATP6V0C GRM8 DPF2 ATXN3 AP1S2 TEAD2 NFATC2 LY75 H3-4 COL11A1 ALG13 CACNG4 PLEKHG1 CCDC146 CYP2W1 SERTAD3 CRP TBC1D8B NR2F6 TFAP2C PRKN CLIP1
GNB1L ZNF711 RNF24 LPA YBX1 USP17L5 C1QBP CACNB4 RIC8B PRTN3 CABLES1 MRPS21 SIRT4 CACNA2D2 COX8A CELA2A SNX1 MBIP TRPS1 STRN4 CEBPD BMP5 DDX24 RASSF3 BCL2L10
ZNF496 ENPP6 TAS2R1 BEGAIN OTUB2 PNPLA5 CYP2A6 SLC35B4 MNT AGA HES4 LIG4 H4C9 STX5 OSTM1 KCNE2 POLA2 ZNF681 NEB PRDM10 TBC1D8 CHST14 ATP6V1B1 UBAP1 CCR8
MRGPRD USP17L3 CTAGE1 NEDD4 SARDH KLK11 IL18 KCNG4 SLC34A1 USP10 OR6B3 MMP19 LOC93432 SLC6A8 PRSS2 SOX6 SAR1B MED13L SLC7A5 PA2G4 GUCY1B2 OLIG3 PTCH1 TRIM48 DDX47
REEP6 HMGCS2 CNNM1 OR7C2 PABPC1 IGF2R HS3ST5 FOXK2 MTRR ZNF257 ACLY LY75-CD302 RB1 GJA1 PGLS DLAT UBE2F PHLPP1 SLC6A18 PTPRF NDST3 C14orf39 AKIP1 CENPF SNRPD2
PLA2G2E CD209 CAPSL HBD AATF ZNF576 GRSF1 NDUFB6 STX19 ITGA2B MAPRE2 SPI1 OR2G3 AGFG1 DHX58 STX1B MKRN3 HSPA2 USP17L4 TLE3 FNTA TSKU AKR7L HARS1 GFOD2
OR7A5 BRI3 HDAC8 ACOT2 KRTAP10-5 RASGRP3 CACNA1I RNF146 ATP5F1D SORD H2AJ SLC39A13 MED19 ADH1A POLR1C GATA4 SDR16C5 TCEAL1 DNAJC16 FZD9 SKAP1 LOC647208 NRL ZNF138 GTF2A2
INTS12 SIRT7 MIF ZNF200 PTPRN2 OTUD7B OR2J2 PPP1R7 TAS2R4 ZNF707 CLDN14 SEMA5A

Set: KASUMI1
Human acute myelocytic leukemia cell line; derived from the peripheral blood of a 7-year-old japanese boy with acute myelocytic leukemia in relapse after bone marrow transplantation. (BRENDA Tissue and Enzyme Source Ontology, BTO_0004136)
